# LIMK2 (LIM domain kinase 2)

Organism: Homo sapiens
Source: KEA3, The Kinase Library library
Content: substrates predicted from peptide-array kinase motifs

Predicted substrates (80):
ABI2, ACLY, AKR1B1, ARHGDIB, ATP5PD, ATP7A, ATXN2L, BCLAF1, BCS1L, CASC3, CD28, CDK13, CLK3, CSF1R, DDX17, DMWD, DOCK8, EIF4ENIF1, GSE1, GSN, H3C1, H3C10, H3C11, H3C12, H3C2,
H3C3, H3C4, H3C6, H3C7, H3C8, HGS, HNRNPA1, HOXA10, KANK2, MATR3, MET, MYD88, MYO9B, NAV2, NFATC1, OCLN, OTUD7B, PDGFRB, PINK1, PLCG2, POLR1G, PPP1R8, PQBP1, PRKCI, PRRG4,
PTK2B, PTPN6, RANBP2, RBBP6, RBM39, RGPD1, RGPD2, RGPD3, RGPD4, RIPOR3, SLC1A5, SPEN, SPRR2B, SRRM2, SRSF9, TNNI3, TRA2A, TRIP12, TTN, USP54, VHL, VIL1, WASHC2A, WASHC2C, WIPF2,
YBX1, YBX3, ZC3H4, ZDHHC18, ZDHHC5
